Organism: Rattus norvegicus
Source: Alliance of Genome Resources disease annotations
Evidence codes: IEA electronic annotation

Associated genes (1):
- Slc7a5 (solute carrier family 7 member 5): marker via orthology, IEA based on SLC7A5 (Hsa)

Further genes annotated to more specific terms (130):
Abcc2, Adrb2, Alb, Alox5, Anxa2, Anxa8, Apc, Apoa1, Arid1a, Asph, Atg101, Bap1, Becn1, Braf, Cdkn2a, Cdkn2b, Cycs, Cycs-ps9, Cycsl2, Epo, Epor, Ezh2, Fas, Faslg, Fgf2,
Foxp3, Fscn1, Fut1, Fut2, Gata6, Gnas, Gstm1, Gstm2, Gstp1, Hdac6, Hgf, Hsp90aa1, Hsp90ab1, Idh1, Idh2, Il1r2, Il4r, Il6, Ins1, Ins2, Kit, Kmt2c, Kras, Krt7, Lcn2,
LOC100911252, LOC102554637, Lrp1b, Mdm2, Met, Mgmt, Mir152, Mir155, Mir192, Mir200b, Mir21, Mir221, Mir494, Mki67, Mmp2, Mmp9, Mthfr, Muc1, Muc16, Muc2, Muc3a, Muc3l1, Muc4, Muc5ac, Muc5b,
Muc6, Nat1, Nat2, Nat3, Ncam1, Nos2, Notch1, Nr1h4, Ogg1, Osbp2, Osbpl7, Panx2, Pawr, Pbrm1, Pir, Ppia, Ppial4d, Ppp3ca, Prex2, Prrg4, Prss2, Prss2l1, Prss3, Prss56, Pten,
Ptgs2, Rac1, Rassf8, Reg1a, Rnf39, Rnf43, Runx1, Runx3, Slc4a4, Slc60a1, Smad4, Socs3, Sox17, Sox2, Tep1, Terc, Tgfb1, Tgfbr2, Thbs1, Tnc, Tnfaip3, Try10, Try5, Ttr, Ugt1a7c,
Ugt1a8, Ugt1a9, Wdhd1, Wnt9a, Xpo1

Disease: bile duct adenocarcinoma
A bile duct carcinoma that derives from epithelial cells of glandular origin.
Identifier: DOID:4896
Parent terms: is a adenocarcinoma; is a bile duct carcinoma
Child terms with annotated genes: extrahepatic bile duct adenocarcinoma (4); cholangiocarcinoma (131)
